# CAPN7

Organism: Homo sapiens
Source: miEAA, NPInter mature

microRNAs (56):
- hsa-miR-17-3p
- hsa-miR-200c-3p
- hsa-miR-3160-3p
- hsa-miR-29a-5p
- hsa-miR-29b-2-5p
- hsa-miR-93-3p
- hsa-miR-513a-3p
- hsa-miR-613
- hsa-miR-182-3p
- hsa-miR-106b-3p
- hsa-miR-520a-5p
- hsa-miR-340-5p
- hsa-miR-877-3p
- hsa-miR-382-5p
- hsa-miR-18a-3p
- hsa-miR-20b-3p
- hsa-miR-221-3p
- hsa-miR-3120-3p
- hsa-miR-372-3p
- hsa-miR-369-3p
- hsa-miR-373-3p
- hsa-miR-520c-3p
- hsa-miR-106a-3p
- hsa-miR-31-3p
- hsa-miR-196b-3p
- hsa-miR-223-3p
- hsa-miR-493-5p
- hsa-miR-374c-5p
- hsa-miR-302c-3p
- hsa-miR-425-3p
- hsa-miR-520g-3p
- hsa-miR-18b-5p
- hsa-miR-526b-3p
- hsa-miR-302a-3p
- hsa-miR-302e
- hsa-miR-429
- hsa-miR-520d-5p
- hsa-miR-302b-3p
- hsa-miR-520a-3p
- hsa-miR-520h
- hsa-miR-520b-3p
- hsa-miR-520e-3p
- hsa-miR-4735-5p
- hsa-miR-222-3p
- hsa-miR-519d-3p
- hsa-miR-5590-3p
- hsa-miR-655-3p
- hsa-miR-143-3p
- hsa-miR-335-3p
- hsa-miR-200b-5p
- hsa-miR-520f-3p
- hsa-miR-888-3p
- hsa-miR-520d-3p
- hsa-miR-20a-3p
- hsa-miR-302d-3p
- hsa-miR-142-3p
